NUB1 (Homo sapiens): relations recorded in MSigDB transcription factor motif sets

NUB1 has its expression controlled by FOXC1; FOXO1; FOXO3; FOXO4; HAND1; IRF1; SP1; STAT1; STAT2.